# methylmalonic acidemia due to transcobalamin receptor defect

Organism: Mus musculus
Source: Rat Genome Database disease ontology annotations
Evidence codes: IAGP association of genotype and phenotype; ISO sequence orthology

A methylmalonic acidemia characterized by autosomal recessive inheritance of low uptake of transcobalamin-bound cobalamin, but normal conversion to adenosylcobalamin and methylcobalamin and that has material basis in mutation in the CD320 gene.

Genes annotated directly (1):
- Cd320 (CD320 antigen): IAGP from MouseDO; ISO from OMIM; ISO from ClinVar PMID:17576681

Identifier: DOID:0060741
Synonyms: MATR; methylmalonic acidemia, TCblR type; methylmalonic aciduria due to transcobalamin receptor defect; methylmalonic aciduria, transient, due to transcobalamin receptor defect
Parent terms: is a methylmalonic acidemia
